# L-tyrosine:2-oxoglutarate transaminase activity

Organism: Bos taurus
Source: Gene Ontology annotations
Aspect: molecular function
Evidence codes: IBA biological aspect of ancestor; IEA electronic annotation; ISS sequence or structural similarity

Catalysis of the reaction: L-tyrosine + 2-oxoglutarate = 3-(4-hydroxyphenyl)pyruvate + L-glutamate.

Genes annotated directly (1):
- TAT (tyrosine aminotransferase): enables, IEA; ISS; IBA

Identifier: GO:0004838
Synonyms: L-tyrosine-2-oxoglutarate transaminase activity; L-tyrosine:2-oxoglutarate aminotransferase activity
Parent terms: is a aromatic-amino-acid:2-oxoglutarate transaminase activity
